Organism: Homo sapiens
Source: miEAA, miRPathDB GO Biological process mature

microRNAs (12):
hsa-miR-181a-5p hsa-miR-181b-5p hsa-miR-200b-3p hsa-miR-200c-3p hsa-miR-208a-3p hsa-miR-208b-3p hsa-miR-331-3p hsa-miR-3617-5p hsa-miR-429 hsa-miR-4517 hsa-miR-5692a hsa-miR-641

microRNA set: positive regulation of endoplasmic reticulum stress-induced intrinsic apoptotic signaling pathway
